GO term: HLH domain binding
Species: Bos taurus
Database: Gene Ontology annotations
Description: Binding to a Helix Loop Helix domain, a domain of 40-50 residues that occurs in specific DNA-binding proteins that act as transcription factors. The domain is formed of two amphipathic helices joined by a variable length linker region that can form a loop and it mediates protein dimerization.
Identifier: GO:0043398
Parent terms: is a protein domain specific binding
Aspect: molecular function
Evidence codes: IEA electronic annotation

Genes annotated directly (2):
- SIRT1 (sirtuin 1): enables, IEA
- HES1 (hes family bHLH transcription factor 1): enables, IEA
